Organism: Homo sapiens
Source: Gene Ontology annotations
Aspect: molecular function
Evidence codes: IBA biological aspect of ancestor; IDA direct assay; IEA electronic annotation; IPI physical interaction; ISS sequence or structural similarity

Genes annotated directly (17):
- BANK1 (B cell scaffold protein with ankyrin repeats 1): enables, IPI with PLCG2 (occurs in B cell; happens during B cell receptor signaling pathway; occurs in perinuclear region of cytoplasm; occurs in B cell) PMID:23555801
- LCK (LCK proto-oncogene, Src family tyrosine kinase): enables, IPI with PLCG2 PMID:11606584
- FYN (FYN proto-oncogene, Src family tyrosine kinase): enables, IPI with PLCG2 PMID:11606584
- WAS (WASP actin nucleation promoting factor): enables, IPI with PLCG1 PMID:8892607
- BTK (Bruton tyrosine kinase): enables, IPI with PLCG2 PMID:11606584; IPI with PLCG2 (occurs in platelet; part of intracellular signal transduction) PMID:14656219
- ARHGAP6 (Rho GTPase activating protein 6): enables, IPI with PLCD1 PMID:18434237
- CLEC6A (C-type lectin domain containing 6A): enables, ISS (occurs in macrophage)
- PRKN (parkin RBR E3 ubiquitin protein ligase): enables, IPI with PRDX6 PMID:19725078
- BLNK (B cell linker): enables, IPI with PLCG2 PMID:11606584
- PLA2R1: enables, IPI with PLA2G1B PMID:7721806; IEA
- SRC (SRC proto-oncogene, non-receptor tyrosine kinase): enables, IPI with PLCG2 PMID:11606584
- PAFAH1B1 (platelet activating factor acetylhydrolase 1b regulatory subunit 1): enables, ISS PMID:8028668
- SELE (selectin E): enables, IDA PMID:12960351
- SYK (spleen associated tyrosine kinase): enables, IPI with PLCG2 (occurs in platelet; part of intracellular signal transduction) PMID:14656219; IPI with PLCG2 (occurs in mature microglial cell; part of cellular response to lipid) PMID:32514138
- APOC2 (apolipoprotein C2): enables, IPI with UniProtKB:P11151 PMID:10727238; IBA
- PDPK1 (3-phosphoinositide dependent protein kinase 1): enables, IPI with PLCG1 PMID:22454520
- DGKQ (diacylglycerol kinase theta): enables, IPI with PLCB1 PMID:12799190

Genes annotated directly: enables, IEA (6):
- LMNB1 (lamin B1)
- NEFL (neurofilament light chain)
- STXBP1 (syntaxin binding protein 1)
- TESPA1 (thymocyte expressed, positive selection associated 1)
- SNCA (synuclein alpha)
- SRSF3 (serine and arginine rich splicing factor 3)

GO term: phospholipase binding
Binding to a phospholipase.
Identifier: GO:0043274
Parent terms: is a enzyme binding
